# WAY-380333

Organism: Homo sapiens
Source: Probes & Drugs

Targets (7):
- ALDH1A1 (aldehyde dehydrogenase 1 family member A1): biochemical pActivity 4.45
- HPGD (15-hydroxyprostaglandin dehydrogenase): biochemical pActivity 4.5
- HSD17B10 (hydroxysteroid 17-beta dehydrogenase 10): biochemical pActivity 4.65
- KDM4E (lysine demethylase 4E): biochemical pActivity 4.55
- LEF: biochemical pActivity 5.4
- RORC (RAR related orphan receptor C): biochemical pActivity 5.35
- SMN1 (survival of motor neuron 1, telomeric): biochemical pActivity 5.0
